# Dnmt3b (DNA methyltransferase 3B)

Organism: Mus musculus
Source: TFLink, small-scale evidence

Targets (3):
- Vtn (vitronectin): inferred by curator [TRRUST]; PMID 29087512, 17579209
- Pou5f1 (POU domain, class 5, transcription factor 1): inferred by curator [TRRUST]; PMID 17938196, 29087512
- Nanog (Nanog homeobox): chromatin immunoprecipitation assay, inferred by curator [GTRD, TRRUST]; PMID 17938196, 29087512, 27924024
